obsolete unfolded protein binding
Xenopus tropicalis, Gene Ontology annotations

OBSOLETE. Binding to an unfolded protein.

Identifier: GO:0051082
Aspect: molecular function
Evidence codes: IBA biological aspect of ancestor; IEA electronic annotation

Genes annotated directly: enables, IEA; IBA (22):
cct2 cct3 cct4 cct5 cct6a cct7 cct8 cdc37 dnaja2 dnaja4 dnaja4.2 dnajb11 dnajb13 dnajb4 dnajb5 hsp90aa1 hsp90ab1 hsp90b1 pfdn1 pfdn4 tcp1 trap1

Genes annotated directly: enables, IEA (16):
- clpx (caseinolytic mitochondrial matrix peptidase chaperone subunit X)
- pfdn6 (prefoldin subunit 6)
- mkks (MKKS centrosomal shuttling protein)
- dnajb1 (DnaJ heat shock protein family (Hsp40) member B1)
- pfdn5 (prefoldin subunit 5)
- calr (calreticulin)
- hspa9 (heat shock protein family A (Hsp70) member 9)
- hsp90aa1.2 (heat shock protein 90kDa alpha (cytosolic), class A member 1, gene 2)
- dnaja1 (DnaJ heat shock protein family (Hsp40) member A1)
- dnaja3 (DnaJ heat shock protein family (Hsp40) member A3)
- pfdn2 (prefoldin subunit 2)
- dnajb2 (DnaJ heat shock protein family (Hsp40) member B2)
- canx (calnexin)
- clgn (calmegin)
- calr3 (calreticulin 3)
- dnajb6 (DnaJ heat shock protein family (Hsp40) member B6)

Genes annotated directly: enables, IBA (26):
cryaa cryab ern1 ern2 grpel1 grpel2 heatr3 hsp30d hsp30e hspb1 hspb2 hspb6 hspe1 LOC100489058 LOC100489207 naca nacad ndufaf1 nudc nudcd2 nudcd3 pet100 shq1 uggt1 uggt2
vma22
